Organism: Rattus norvegicus
Source: Alliance of Genome Resources disease annotations
Evidence codes: IEA electronic annotation

Associated genes (10):
- Large1 (LARGE xylosyl- and glucuronyltransferase 1): implicated via orthology, IEA based on Large1 (Mmu)
- Slc25a31 (solute carrier family 25 member 31): implicated via orthology, IEA based on PET9 (Sce)
- Slc25a5 (solute carrier family 25 member 5): implicated via orthology, IEA based on PET9 (Sce)
- Frg1 (FSHD region gene 1): implicated via orthology, IEA based on FRG1 (Dme), frg-1 (Cel)
- Slc25a4 (solute carrier family 25 member 4): implicated via orthology, IEA based on PET9 (Sce) | marker via orthology, IEA based on SLC25A4 (Hsa)
- Slc25a5-ps9 (solute carrier family 25 member 5, pseudogene 9): implicated via orthology, IEA based on PET9 (Sce)
- Fat1 (FAT atypical cadherin 1): implicated via orthology, IEA based on Fat1 (Mmu)
- Dux4 (double homeobox 4): implicated via orthology, IEA based on DUX4 (Hsa)
- Slc25a5-ps11 (solute carrier family 25 member 5, pseudogene 11): implicated via orthology, IEA based on PET9 (Sce)
- Frg1-ps1 (FSHD region gene 1, pseudogene 1): implicated via orthology, IEA based on FRG1 (Dme), frg-1 (Cel)

Further genes annotated to more specific terms (3):
Dnmt3b, Lrif1, Smchd1

Disease: facioscapulohumeral muscular dystrophy
An autosomal dominant degenerative muscle disease characterized by slowly progressive weakness of the muscles of the face, upper-arm, and shoulder girdle. The onset of symptoms usually occurs in the first or second decade of life. Affected individuals usually present with impairment of upper extremity elevation. This tends to be followed by facial weakness, primarily involving the orbicularis oris and orbicularis oculi muscles. (Neuromuscul Disord 1997;7(1):55-62; Adams et al., Principles of Neurology, 6th ed, p1420)
Identifier: DOID:11727
Synonyms: facioscapulohumeral atrophies; facioscapulohumeral atrophy; Facio-Scapulo-Humeral Dystrophy; facioscapulohumeral muscular dystrophies; Facioscapulohumeral Type Progressive Muscular Dystrophy; Facioscapuloperoneal Muscular Dystrophy
Parent terms: is a muscular dystrophy
Child terms with annotated genes: facioscapulohumeral muscular dystrophy 3 (1); facioscapulohumeral muscular dystrophy 4 (1); facioscapulohumeral muscular dystrophy 2 (1)
